Organism: Homo sapiens
Source: Enrichr library DSigDB
Set type: genes related to a drug: targets, kinase assay hits, perturbation signatures and literature links
Resource: http://tanlab.ucdenver.edu/DSigDB/DSigDBv1.0/

Genes (13):
ALDH1A1 CNR1 CYP1A2 CYP3A4 ICAM1 IDO1 IL4 MAPK1 MAPK3 OPRM1 SLC19A2 TIMP1 TSHR

Set: AM-630 CTD 00003207
